Organism: Homo sapiens
Source: miEAA, miRTarBase mature

microRNAs (9):
- hsa-miR-16-5p
- hsa-miR-92a-3p
- hsa-miR-760
- hsa-miR-324-5p
- hsa-miR-877-3p
- hsa-let-7b-5p
- hsa-miR-296-3p
- hsa-miR-940
- hsa-miR-221-3p

microRNA set: TUBA1C
